peptide hormone receptor binding
Homo sapiens, Harmonizome dataset GO Molecular Function Annotations 2023

Interacting selectively and non-covalently with a receptor for peptide hormones. (Gene Ontology, GO_0051428)

Link: http://amigo.geneontology.org/amigo/term/GO:0051428
Set type: molecular function
Association: gene-molecular function associations from curated gene annotations
Measurement: association by literature curation

Genes (14):
ADCYAP1, CCK, GHRH, GNRH1, GNRH2, GPHA2, GPHB5, LEP, PSMC5, PTH, PTHLH, UCN3, UTS2, VIP
